# RPS6KA1 (ribosomal protein S6 kinase A1)

Organism: Homo sapiens
Source: KEA3, PIPs library
Content: binding partners predicted by PIPs

Interacting proteins (70):
TXK KPNA2 WAS NR4A2 DUSP10 PRKCE HCLS1 VAV1 NCK1 DUSP16 REL JAK2 DUSP6 MSN SASH3 FRS3 CBLB CBL GRIK2 HSF1 STAT1 RPS6KA2 SOS1 SGK3 PDGFRA
PIK3R2 MAP2K2 KAT2A WASL SMAD1 PRKCG RELA TGFBR1 STAT5A GRB2 BLNK SMAD2 TCF3 SLA RAF1 SGK2 JUND CDC23 JUN CTTN FYN DLG1 CREBBP SHC3 INSR
PTEN NCK2 PARD6G RPS6KA5 STAT5B DUSP4 SH3BP2 LYN DUSP2 STAT6 ZAP70 TEC PSEN1 DUSP1 MKNK1 PDGFRB SMAD3 CDC25A JUNB PARD6A
